Organism: Homo sapiens
Source: Harmonizome dataset ENCODE Transcription Factor Targets (part 4 of 4)
Set type: transcription factor
Association: target gene-transcription factor associations by binding of transcription factor near transcription start site of gene
Measurement: transcription factor DNA-binding by ChIP-seq

Genes, continued:
MRPL10, MRPL11, MRPL12, MRPL13, MRPL14, MRPL15, MRPL16, MRPL17, MRPL18, MRPL19, MRPL2, MRPL20, MRPL21, MRPL22, MRPL23, MRPL23-AS1, MRPL24, MRPL27, MRPL28, MRPL3, MRPL30, MRPL32, MRPL33, MRPL34, MRPL35,
MRPL36, MRPL37, MRPL38, MRPL39, MRPL4, MRPL40, MRPL41, MRPL42, MRPL43, MRPL44, MRPL45, MRPL45P2, MRPL46, MRPL47, MRPL48, MRPL49, MRPL50, MRPL51, MRPL52, MRPL53, MRPL54, MRPL55, MRPL57, MRPL58, MRPL9,
MRPS10, MRPS11, MRPS12, MRPS14, MRPS15, MRPS16, MRPS17, MRPS18A, MRPS18B, MRPS18C, MRPS2, MRPS21, MRPS22, MRPS23, MRPS24, MRPS25, MRPS26, MRPS27, MRPS28, MRPS30, MRPS31, MRPS33, MRPS34, MRPS35, MRPS5,
MRPS6, MRPS7, MRPS9, MRRF, MRS2, MRTFA, MRTFB, MRTO4, MS4A1, MS4A10, MS4A15, MS4A3, MS4A6A, MS4A7, MSANTD2, MSANTD3, MSANTD4, MSC, MSH2, MSH3, MSH4, MSH5, MSH6, MSI2, MSL1,
MSL2, MSL3, MSL3B, MSMB, MSMO1, MSN, MSRA, MSRB1, MSRB2, MSRB3, MST1, MST1P2, MST1R, MSTN, MSTO1, MSTO2P, MSX1, MT1DP, MT1G, MT1H, MT1X, MT2A, MT3, MTA1, MTA2,
MTA3, MTAP, MTARC2, MTBP, MTCH1, MTCH2, MTCP1, MTDH, MTERF1, MTERF2, MTERF3, MTERF4, MTF1, MTF2, MTFMT, MTFP1, MTFR1, MTFR1L, MTFR2, MTG2, MTHFD1, MTHFD1L, MTHFD2, MTHFD2L, MTHFR,
MTHFS, MTHFSD, MTIF2, MTIF3, MTM1, MTMR1, MTMR10, MTMR11, MTMR12, MTMR14, MTMR2, MTMR3, MTMR4, MTMR6, MTMR8, MTMR9, MTMR9LP, MTNAP1, MTNR1A, MTO1, MTOR, MTPAP, MTPN, MTR, MTRES1,
MTRF1, MTRF1L, MTRFR, MTRNR2L1, MTRNR2L10, MTRNR2L2, MTRNR2L3, MTRNR2L4, MTRNR2L5, MTRNR2L6, MTRNR2L7, MTRNR2L8, MTRR, MTSS1, MTSS2, MTTP, MTURN, MTUS1, MTX1, MTX2, MTX3, MUC1, MUC12, MUC13, MUC15,
MUC17, MUC2, MUC20, MUC4, MUC5B, MUC6, MUL1, MUM1, MUS81, MUTYH, MVB12A, MVB12B, MVD, MVK, MVP, MX1, MX2, MXD1, MXD3, MXD4, MXI1, MXRA7, MXRA8, MYADM, MYADML,
MYB, MYBBP1A, MYBL1, MYBL2, MYBPC2, MYBPH, MYBPHL, MYC, MYCBP, MYCBP2, MYCBPAP, MYCL, MYCT1, MYD88, MYDGF, MYEF2, MYEOV, MYG1, MYH10, MYH11, MYH13, MYH14, MYH16, MYH2, MYH7,
MYH7B, MYH9, MYL12A, MYL12B, MYL2, MYL4, MYL5, MYL6, MYL6B, MYL7, MYL9, MYLIP, MYLK-AS1, MYLK3, MYLK4, MYNN, MYO15B, MYO16, MYO18A, MYO18B, MYO19, MYO1B, MYO1C, MYO1D, MYO1E,
MYO1F, MYO1G, MYO1H, MYO3B, MYO5A, MYO5B, MYO5C, MYO6, MYO7A, MYO9A, MYO9B, MYOCD, MYOG, MYOM1, MYOM3, MYORG, MYOT, MYPOP, MYRF, MYRF-AS1, MYRIP, MYSM1, MYT1, MYT1L, MYZAP,
MZB1, MZT1, MZT2A, MZT2B, N4BP1, N4BP2, N4BP2L1, N4BP2L2, N4BP3, NAA10, NAA11, NAA15, NAA16, NAA20, NAA25, NAA30, NAA35, NAA38, NAA40, NAA50, NAA60, NAA80, NAAA, NAALADL1, NAB1,
NAB2, NABP1, NABP2, NACA, NACAD, NACC1, NACC2, NADK, NADK2, NADSYN1, NAE1, NAF1, NAGA, NAGK, NAGLU, NAGPA, NAIF1, NAMPT, NANOS1, NANP, NANS, NAP1L1, NAP1L4, NAP1L5, NAPA,
NAPB, NAPEPLD, NAPG, NAPRT, NAPSA, NAPSB, NARF, NARS1, NARS2, NASP, NAT10, NAT14, NAT8B, NAT9, NATD1, NAV1, NAXD, NAXE, NBAS, NBEAL1, NBEAL2, NBN, NBPF1, NBPF10, NBPF15,
NBPF3, NBPF7P, NBR1, NBR2, NCALD, NCAM2, NCAN, NCAPD2, NCAPD3, NCAPG, NCAPG2, NCAPH, NCAPH2, NCBP1, NCBP2, NCBP3, NCDN, NCEH1, NCF1, NCF1B, NCF1C, NCF2, NCF4, NCK1, NCK2,
NCKAP1, NCKAP1L, NCKAP5, NCKAP5L, NCKIPSD, NCLN, NCOA1, NCOA2, NCOA3, NCOA4, NCOA5, NCOA6, NCOA7, NCOR1, NCOR2, NCR1, NCR2, NCR3LG1, NCS1, NCSTN, NDC1, NDC80, NDE1, NDEL1, NDFIP1,
NDFIP2, NDOR1, NDRG1, NDRG2, NDRG3, NDRG4, NDST2, NDST3, NDUFA1, NDUFA10, NDUFA11, NDUFA12, NDUFA13, NDUFA2, NDUFA3, NDUFA5, NDUFA6, NDUFA7, NDUFA8, NDUFA9, NDUFAB1, NDUFAF1, NDUFAF2, NDUFAF3, NDUFAF4,
NDUFAF5, NDUFAF6, NDUFAF7, NDUFAF8, NDUFB1, NDUFB10, NDUFB11, NDUFB2, NDUFB3, NDUFB4, NDUFB5, NDUFB6, NDUFB7, NDUFB8, NDUFB9, NDUFC1, NDUFC2, NDUFC2-KCTD14, NDUFS1, NDUFS2, NDUFS3, NDUFS4, NDUFS5, NDUFS6, NDUFS7,
NDUFS8, NDUFV1, NDUFV2, NDUFV3, NEAT1, NEBL, NECAB2, NECAB3, NECAP1, NECAP2, NECTIN1, NECTIN2, NECTIN3, NECTIN3-AS1, NEDD1, NEDD4, NEDD4L, NEDD8, NEDD8-MDP1, NEDD9, NEFH, NEIL1, NEIL2, NEIL3, NEK1,
NEK10, NEK11, NEK2, NEK3, NEK4, NEK5, NEK6, NEK7, NEK8, NEK9, NELFA, NELFB, NELFCD, NELFE, NEMF, NENF, NEO1, NES, NETO2, NEU1, NEU2, NEU3, NEU4, NEURL1, NEURL1B,
NEURL2, NEURL3, NEURL4, NEUROG1, NEUROG2, NEUROG3, NEXMIF, NF1, NF2, NFAM1, NFASC, NFAT5, NFATC1, NFATC2, NFATC2IP, NFATC3, NFATC4, NFE2, NFE2L1, NFE2L2, NFE2L3, NFIA, NFIC, NFIL3, NFIX,
NFKB1, NFKB2, NFKBIA, NFKBIB, NFKBID, NFKBIE, NFKBIL1, NFKBIZ, NFRKB, NFS1, NFU1, NFX1, NFXL1, NFYA, NFYB, NFYC, NGB, NGDN, NGEF, NGFR, NGLY1, NGRN, NHEG1, NHEJ1, NHLH1,
NHLRC1, NHLRC2, NHLRC3, NHLRC4, NHP2, NHSL1-AS1, NHSL3, NIBAN1, NIBAN2, NIBAN3, NICN1, NICOL1, NID1, NIF3L1, NIFK, NIM1K, NIN, NINJ1, NINJ2, NINL, NIP7, NIPA1, NIPA2, NIPAL1, NIPAL3,
NIPAL4, NIPBL, NIPSNAP1, NIPSNAP2, NIPSNAP3A, NIPSNAP3B, NISCH, NIT1, NIT2, NKAIN1, NKAIN2, NKAIN3, NKAP, NKAPD1, NKAPL, NKAPP1, NKD1, NKD2, NKG7, NKIRAS1, NKIRAS2, NKRF, NKTR, NKX1-2, NKX3-1,
NKX3-2, NKX6-3, NLE1, NLGN3, NLK, NLN, NLRC3, NLRC4, NLRP1, NLRP10, NLRP12, NLRP14, NLRP6, NLRX1, NMB, NMD3, NME1, NME1-NME2, NME2, NME3, NME4, NME6, NME7, NME9, NMI,
NMNAT1, NMNAT2, NMNAT3, NMRAL1, NMRAL2P, NMRK1, NMRK2, NMT1, NMT2, NMU, NMUR1, NNMT, NNT, NOA1, NOB1, NOC2L, NOC3L, NOC4L, NOCT, NOD1, NOD2, NOG, NOL10, NOL11, NOL12,
NOL3, NOL4, NOL4L, NOL6, NOL7, NOL8, NOL9, NOLC1, NOM1, NOMO1, NOMO2, NOMO3, NONO, NOP10, NOP14, NOP14-AS1, NOP16, NOP2, NOP53, NOP56, NOP58, NOP9, NOPCHAP1, NOS2, NOS3,
NOSIP, NOSTRIN, NOTCH1, NOTCH2, NOTCH2NLA, NOTCH3, NOTUM, NOVA2, NOX3, NOXA1, NOXO1, NPAS2, NPAS4, NPAT, NPBWR1, NPBWR2, NPC1, NPC1L1, NPC2, NPDC1, NPFF, NPHP1, NPHP3, NPHP3-ACAD11, NPHP3-AS1,
NPHP4, NPHS1, NPIPB3, NPL, NPLOC4, NPM1, NPM2, NPM3, NPNT, NPPA-AS1, NPPB, NPPC, NPR1, NPR2, NPRL2, NPRL3, NPSR1, NPTN, NPTX1, NPTXR, NPY, NPY1R, NPY2R, NPY4R, NQO1,
NQO2, NR0B2, NR1D1, NR1D2, NR1H2, NR1H3, NR1I3, NR2C1, NR2C2, NR2C2AP, NR2F1, NR2F2, NR2F6, NR3C1, NR3C2, NR4A1, NR4A2, NR4A3, NR5A2, NR6A1, NRADDP, NRAP, NRARP, NRAS, NRBF2,
NRBP1, NRBP2, NRCAM, NRDC, NRDE2, NREP, NRF1, NRG2, NRG4, NRGN, NRIP1, NRIP2, NRIP3, NRM, NRN1, NRN1L, NRON, NRP1, NRP2, NRROS, NRSN2, NRTN, NRXN2, NRXN3, NSA2,
NSD1, NSDHL, NSF, NSFL1C, NSG2, NSL1, NSMAF, NSMCE1, NSMCE2, NSMCE3, NSMCE4A, NSMF, NSRP1, NSUN2, NSUN3, NSUN4, NSUN5, NSUN5P1, NSUN5P2, NSUN6, NSUN7, NT5C, NT5C1A, NT5C2, NT5C3A,
NT5C3B, NT5DC1, NT5DC2, NT5DC3, NT5E, NT5M, NTAN1, NTF4, NTHL1, NTMT1, NTN1, NTN3, NTN4, NTNG1, NTNG2, NTPCR, NTRK1, NTRK2, NTSR2, NUAK1, NUAK2, NUB1, NUBP1, NUBP2, NUBPL,
NUCB1, NUCB2, NUCKS1, NUCLEOLIN, NUDC, NUDCD1, NUDCD2, NUDCD3, NUDT1, NUDT11, NUDT12, NUDT13, NUDT14, NUDT15, NUDT16, NUDT16L1, NUDT16L2P, NUDT17, NUDT18, NUDT19, NUDT2, NUDT21, NUDT22, NUDT3, NUDT4,
NUDT4B, NUDT5, NUDT6, NUDT7, NUDT8, NUDT9, NUF2, NUFIP1, NUFIP2, NUGGC, NUMA1, NUMB, NUMBL, NUP107, NUP133, NUP153, NUP155, NUP160, NUP188, NUP205, NUP210, NUP214, NUP35, NUP37, NUP42,
NUP43, NUP50, NUP54, NUP58, NUP62, NUP62CL, NUP85, NUP88, NUP93, NUP98, NUPR1, NUPR2, NUS1, NUSAP1, NUTF2, NVL, NWD1, NXF1, NXN, NXPE3, NXPE4, NXPH1, NXPH3, NXT1, NXT2,
NYAP1, OAF, OARD1, OAS1, OAS2, OAS3, OASL, OAT, OAZ1, OAZ2, OAZ3, OBP2A, OBSCN, OBSL1, OC90, OCA2, OCEL1, OCIAD1, OCIAD2, OCLN, OCRL, ODAD1, ODAD3, ODC1, ODF2,
ODF2L, ODF4, ODR4, OFD1, OGA, OGDH, OGDHL, OGFOD1, OGFOD2, OGFOD3, OGFR, OGFRL1, OGG1, OGN, OGT, OIP5, OIP5-AS1, OIT3, OLA1, OLFM2, OLFM4, OLFML2A, OLFML3, OLMALINC, OMA1,
OMP, ONECUT1, ONECUT2, OOSP1, OPA1, OPA3, OPCML, OPHN1, OPLAH, OPN3, OPN5, OPRL1, OPTN, OR10J5, OR10V2P, OR13A1, OR13C2, OR1F2P, OR2A14, OR2AK2, OR2L13, OR2S2, OR2T1, OR4E2, OR4F16,
OR4F21, OR4F29, OR4F3, OR51B5, OR51D1, OR51T1, OR52A1, OR52A5, OR52B6, OR5AU1, OR5B21, OR6C70, OR6T1, OR7E91P, OR7G1, OR8B8, OR8G1, OR8G2P, OR8G5, OR9Q1, ORAI1, ORAI2, ORAI3, ORC1, ORC2,
ORC3, ORC4, ORC5, ORC6, ORM1, ORM2, ORMDL1, ORMDL2, ORMDL3, OS9, OSBP, OSBP2, OSBPL10, OSBPL11, OSBPL1A, OSBPL2, OSBPL3, OSBPL5, OSBPL6, OSBPL7, OSBPL8, OSBPL9, OSCAR, OSCP1, OSER1,
OSGEP, OSGEPL1, OSGIN1, OSGIN2, OSM, OSMR, OSR1, OSR2, OST4, OSTC, OSTF1, OSTM1, OTOAP1, OTOP2, OTOP3, OTUB1, OTUB2, OTUD1, OTUD3, OTUD4, OTUD5, OTUD6B, OTUD7B, OTULIN, OTULINL,
OTX1, OVCA2, OVGP1, OXA1L, OXCT1, OXCT2, OXGR1, OXLD1, OXNAD1, OXR1, OXSM, OXSR1, OXT, OXTR, P2RX1, P2RX3, P2RX4, P2RX5, P2RX5-TAX1BP3, P2RX6, P2RX6P, P2RX7, P2RY1, P2RY10, P2RY11,
P2RY12, P2RY13, P2RY14, P2RY2, P2RY8, P3H1, P3H2, P3H3, P3H4, P4HA1, P4HA2, P4HA3, P4HB, P4HTM, PA2G4, PA2G4P4, PAAF1, PABIR1, PABIR2, PABIR3, PABPC1, PABPC1L, PABPC4, PABPN1, PACRG,
PACRGL, PACS1, PACS2, PACSIN1, PACSIN2, PACSIN3, PADI1, PADI2, PADI3, PADI6, PAF1, PAFAH1B1, PAFAH1B2, PAFAH1B3, PAFAH2, PAG1, PAGE2B, PAGE5, PAGR1, PAH, PAICS, PAIP1, PAIP2, PAIP2B, PAK1,
PAK1IP1, PAK2, PAK3, PAK4, PAK6, PALB2, PALD1, PALM2AKAP2, PALM3, PALMD, PALS1, PALS2, PAM, PAM16, PAMR1, PAN2, PAN3, PAN3-AS1, PANK1, PANK2, PANK3, PANK4, PANX1, PANX2, PAPLN,
PAPOLA, PAPOLG, PAPPA, PAPSS1, PAQR3, PAQR4, PAQR5, PAQR7, PAQR8, PARD3, PARD3B, PARD6A, PARD6B, PARD6G, PARG, PARK7, PARL, PARM1, PARN, PARP1, PARP10, PARP11, PARP12, PARP14, PARP15,
PARP16, PARP2, PARP3, PARP4, PARP6, PARP8, PARP9, PARPBP, PARS2, PARVA, PARVB, PARVG, PASK, PATJ, PATL1, PATL2, PATZ1, PAWR, PAX2, PAX5, PAX6, PAX6-AS1, PAX9, PAXBP1, PAXBP1-AS1,
PAXIP1, PAXX, PBDC1, PBK, PBLD, PBRM1, PBX2, PBX3, PBX4, PBXIP1, PC, PCBD1, PCBD2, PCBP1, PCBP1-AS1, PCBP2, PCBP4, PCCA, PCCB, PCDH1, PCDH12, PCDH17, PCDH18, PCDH20, PCDH9,
PCDHAC2, PCDHGA1, PCDHGA10, PCDHGA12, PCDHGA3, PCDHGA4, PCDHGB1, PCDHGB3, PCDHGB7, PCDHGC3, PCED1A, PCED1B, PCF11, PCGF1, PCGF2, PCGF3, PCGF5, PCGF6, PCID2, PCIF1, PCK1, PCK2, PCLAF, PCM1, PCMT1,
PCMTD1, PCMTD2, PCNA, PCNA-AS1, PCNP, PCNT, PCNX1, PCNX2, PCNX3, PCNX4, PCOLCE, PCOTH, PCP4L1, PCSK1, PCSK1N, PCSK4, PCSK7, PCSK9, PCTP, PCYOX1, PCYOX1L, PCYT1A, PCYT1B, PCYT2, PDAP1,
PDCD1, PDCD10, PDCD11, PDCD1LG2, PDCD2, PDCD2L, PDCD4, PDCD5, PDCD6, PDCD6IP, PDCD7, PDCL, PDCL3, PDE12, PDE1B, PDE3B, PDE4A, PDE4DIP, PDE5A, PDE6A, PDE6C, PDE6D, PDE7A, PDE7B, PDE8A,
PDE9A, PDF, PDGFA, PDGFB, PDGFC, PDGFRA, PDGFRB, PDGFRL, PDHA1, PDHB, PDHX, PDIA2, PDIA3, PDIA4, PDIA5, PDIA6, PDIK1L, PDILT, PDK1, PDK2, PDK3, PDLIM1, PDLIM2, PDLIM3, PDLIM4,
PDLIM5, PDLIM7, PDP1, PDP2, PDPK1, PDPR, PDRG1, PDS5A, PDS5B, PDSS1, PDSS2, PDXDC1, PDXDC2P-NPIPB14P, PDXK, PDXP, PDYN, PDZD11, PDZD2, PDZD4, PDZD7, PDZD8, PDZD9, PEA15, PEAK1, PEAK3,
PEAR1, PEBP1, PECR, PEF1, PEG10, PEG3, PELI1, PELI2, PELI3, PELO, PELP1, PEMT, PENK, PEPD, PER1, PER2, PER3, PERM1, PERP, PES1, PET100, PET117, PEX1, PEX10, PEX11A,
PEX11B, PEX11G, PEX12, PEX13, PEX14, PEX16, PEX19, PEX2, PEX26, PEX3, PEX39, PEX5, PEX6, PEX7, PF4, PFAS, PFDN1, PFDN2, PFDN4, PFDN5, PFDN6, PFKFB1, PFKFB2, PFKFB3, PFKFB4,
PFKL, PFKM, PFKP, PFN1, PFN2, PFN3, PFN4, PGAM1, PGAP1, PGAP2, PGAP3, PGBD1, PGBD4, PGBD5, PGC, PGCKA1, PGD, PGF, PGGHG, PGGT1B, PGK1, PGLS, PGLYRP2, PGLYRP4, PGM1,
PGM2, PGM2L1, PGM3, PGP, PGPEP1, PGPEP1L, PGR, PGRMC1, PGRMC2, PGS1, PHACTR3, PHACTR4, PHAF1, PHAX, PHB1, PHB2, PHC1, PHC2, PHC3, PHETA1, PHETA2, PHF1, PHF10, PHF11, PHF12,
PHF13, PHF14, PHF19, PHF2, PHF20, PHF20L1, PHF21A, PHF21B, PHF23, PHF24, PHF2P1, PHF5A, PHF6, PHF7, PHF8, PHGDH, PHGR1, PHIP, PHKA1, PHKA2, PHKB, PHKG1, PHKG2, PHLDA1, PHLDA2,
PHLDA3, PHLDB1, PHLDB3, PHLPP1, PHOSPHO1, PHOSPHO2, PHOSPHO2-KLHL23, PHPT1, PHRF1, PHTF1, PHTF2, PHYH, PHYHD1, PHYHIP, PHYHIPL, PHYKPL, PI16, PI4K2A, PI4K2B, PI4KA, PI4KAP2, PI4KB, PIAS1, PIAS2, PIAS3,
PIAS4, PIBF1, PICALM, PICSAR, PIDD1, PIERCE1, PIERCE2, PIEZO1, PIEZO2, PIF1, PIGA, PIGB, PIGC, PIGF, PIGG, PIGH, PIGK, PIGL, PIGM, PIGN, PIGO, PIGP, PIGQ, PIGR, PIGS,
PIGT, PIGU, PIGV, PIGW, PIGX, PIGY, PIGZ, PIH1D1, PIH1D2, PIK3AP1, PIK3C2B, PIK3C3, PIK3CA, PIK3CD, PIK3CD-AS1, PIK3CG, PIK3IP1, PIK3R1, PIK3R2, PIK3R3, PIK3R4, PIK3R5, PIK3R6, PIKFYVE, PILRA,
PILRB, PIM1, PIM2, PIM3, PIMREG, PIN1, PIN4, PINK1, PINLYP, PINX1, PIP4K2A, PIP4K2B, PIP4K2C, PIP5K1A, PIP5K1B, PIP5K1C, PIP5KL1, PIR, PIR-FIGF, PISD, PITHD1, PITPNA, PITPNB, PITPNC1, PITPNM1,
PITPNM2, PITRM1, PITX1, PITX3, PIWIL4, PJA1, PJA2, PJVK, PKD1, PKD1P1, PKD2, PKD2L2, PKDCC, PKDREJ, PKHD1L1, PKIA, PKIB, PKIG, PKLR, PKM, PKMYT1, PKN1, PKN2, PKN3, PKNOX1,
PKP2, PKP3, PKP4, PLA1A, PLA2G10, PLA2G12A, PLA2G15, PLA2G2D, PLA2G2E, PLA2G3, PLA2G4A, PLA2G4C, PLA2G4F, PLA2G6, PLAA, PLAAT1, PLAAT2, PLAAT3, PLAAT4, PLAAT5, PLAC8, PLAG1, PLAGL1, PLAGL2, PLAT,
PLAU, PLAUR, PLBD1, PLBD2, PLCB1, PLCB2, PLCB3, PLCD1, PLCD3, PLCG1, PLCG2, PLCH2, PLCL1, PLCL2, PLCXD1, PLCXD2, PLD1, PLD3, PLD4, PLD6, PLEC, PLEK, PLEK2, PLEKHA1, PLEKHA2,
PLEKHA3, PLEKHA4, PLEKHA5, PLEKHA6, PLEKHA7, PLEKHA8, PLEKHA8P1, PLEKHB1, PLEKHB2, PLEKHF1, PLEKHF2, PLEKHG1, PLEKHG2, PLEKHG3, PLEKHG4, PLEKHG5, PLEKHG6, PLEKHH1, PLEKHH2, PLEKHH3, PLEKHJ1, PLEKHM1, PLEKHM1P1, PLEKHM2, PLEKHM3,
PLEKHN1, PLEKHO1, PLEKHO2, PLG, PLGLB1, PLGLB2, PLGRKT, PLIN1, PLIN2, PLIN3, PLIN5, PLK1, PLK2, PLK3, PLK4, PLLP, PLOD1, PLOD2, PLOD3, PLP2, PLPBP, PLPP1, PLPP2, PLPP3, PLPP4,
PLPP5, PLPP6, PLPPR2, PLPPR3, PLPPR4, PLRG1, PLS1, PLS3, PLSCR1, PLSCR2, PLSCR3, PLSCR4, PLSCR5, PLTP, PLVAP, PLXDC1, PLXDC2, PLXNA1, PLXNA2, PLXNA3, PLXNB1, PLXNB2, PLXNB3, PLXNC1, PLXND1,
PM20D2, PMAIP1, PMCH, PMEL, PMEPA1, PMF1, PMF1-BGLAP, PMFBP1, PML, PMM1, PMM2, PMP22, PMPCA, PMPCB, PMS1, PMS2, PMS2P1, PMS2P2, PMS2P3, PMS2P4, PMS2P5, PMVK, PNCK, PNISR, PNKD,
PNKP, PNLIPRP2, PNMA1, PNMA3, PNMA8A, PNMT, PNN, PNO1, PNP, PNPLA1, PNPLA2, PNPLA3, PNPLA4, PNPLA5, PNPLA6, PNPLA7, PNPLA8, PNPO, PNPT1, PNRC1, PNRC2, POC1A, POC1B, POC1B-GALNT4, POC5,
PODNL1, PODXL, PODXL2, POFUT1, POFUT2, POFUT3, POFUT4, POGK, POGLUT1, POGLUT2, POGLUT3, POGZ, POLA1, POLA2, POLB, POLD1, POLD2, POLD3, POLD4, POLDIP2, POLDIP3, POLE, POLE2, POLE3, POLE4,
POLG, POLG2, POLH, POLI, POLK, POLL, POLM, POLN, POLQ, POLR1A, POLR1B, POLR1C, POLR1D, POLR1E, POLR1G, POLR2A, POLR2B, POLR2C, POLR2D, POLR2E, POLR2F, POLR2G, POLR2H, POLR2I, POLR2J,
POLR2J3, POLR2J4, POLR2K, POLR2L, POLR2M, POLR3A, POLR3B, POLR3C, POLR3D, POLR3E, POLR3F, POLR3G, POLR3GL, POLR3H, POLR3K, POLRMT, POM121, POM121C, POM121L2, POMGNT1, POMGNT2, POMK, POMP, POMT1, POMT2,
POMZP3, PON2, PON3, POP1, POP4, POP5, POP7, POPDC2, POR, PORCN, POT1, POTEA, POTEH, POTEKP, POU2AF1, POU2AF2, POU2F1, POU2F2, POU2F3, POU3F1, POU3F2, POU4F1, POU4F2, POU6F1, PP12613,
PPA1, PPA2, PPAN, PPAN-P2RY11, PPARA, PPARD, PPARGC1A, PPARGC1B, PPAT, PPBPP2, PPCDC, PPCS, PPDPF, PPFIA1, PPFIA3, PPFIA4, PPFIBP1, PPFIBP2, PPHLN1, PPIA, PPIAL4A, PPIAL4C, PPIAL4D, PPIAL4E, PPIAL4F,
PPIAL4G, PPIB, PPIC, PPID, PPIE, PPIF, PPIG, PPIH, PPIL1, PPIL2, PPIL3, PPIL4, PPIL6, PPIP5K2, PPL, PPM1A, PPM1B, PPM1D, PPM1E, PPM1F, PPM1G, PPM1H, PPM1J, PPM1K, PPM1L,
PPM1M, PPM1N, PPME1, PPOX, PPP1CA, PPP1CB, PPP1CC, PPP1R10, PPP1R12A, PPP1R12B, PPP1R12C, PPP1R13B, PPP1R13L, PPP1R14A, PPP1R14B, PPP1R14C, PPP1R15A, PPP1R15B, PPP1R16A, PPP1R16B, PPP1R17, PPP1R18, PPP1R1B, PPP1R1C, PPP1R2,
PPP1R21, PPP1R26, PPP1R27, PPP1R35, PPP1R37, PPP1R3B, PPP1R3C, PPP1R3D, PPP1R3E, PPP1R3F, PPP1R3G, PPP1R42, PPP1R7, PPP1R8, PPP1R9A, PPP1R9B, PPP2CA, PPP2CB, PPP2R1A, PPP2R1B, PPP2R2A, PPP2R2D, PPP2R3A, PPP2R3B, PPP2R3C,
PPP2R5A, PPP2R5B, PPP2R5C, PPP2R5D, PPP2R5E, PPP3CA, PPP3CA-DT, PPP3CB, PPP3CC, PPP3R1, PPP4C, PPP4R1, PPP4R1L, PPP4R2, PPP4R4, PPP5C, PPP6C, PPP6R1, PPP6R2, PPP6R3, PPRC1, PPT1, PPT2, PPTC7, PPWD1,
PPY, PPY2P, PQBP1, PRAC2, PRADC1, PRAF2, PRAM1, PRAME, PRC1, PRCC, PRCD, PRCP, PRDM1, PRDM10, PRDM10-DT, PRDM15, PRDM2, PRDM4, PRDM8, PRDM9, PRDX1, PRDX2, PRDX3, PRDX4, PRDX5,
PRDX6, PREB, PRECSIT, PRELID1, PRELID2, PRELP, PREP, PREPL, PREX1, PRF1, PRG2, PRG3, PRG4, PRH1-PRR4, PRICKLE2, PRICKLE3, PRICKLE4, PRIM1, PRIM2, PRIMPOL, PRKAA1, PRKAA2, PRKAB1, PRKAB2, PRKACA,
PRKACB, PRKAG1, PRKAG2, PRKAR1A, PRKAR1B, PRKAR2A, PRKAR2B, PRKCA, PRKCB, PRKCD, PRKCE, PRKCG, PRKCH, PRKCI, PRKCQ, PRKCSH, PRKCZ, PRKD2, PRKD3, PRKDC, PRKN, PRKRA, PRKRIP1, PRKX, PRKY,
PRLH, PRLR, PRM3, PRMT1, PRMT2IP, PRMT3, PRMT5, PRMT6, PRMT7, PRMT8, PRMT9, PRND, PRNP, PROB1, PROC, PROCA1, PROCR, PROKR1, PROP1, PRORP, PRORSD1P, PROS1, PROSER1, PROSER2, PROSER3,
PROX1, PROX2, PROZ, PRP4K, PRPF18, PRPF19, PRPF3, PRPF31, PRPF38A, PRPF38B, PRPF39, PRPF4, PRPF40A, PRPF40B, PRPF6, PRPF8, PRPH, PRPS1, PRPS2, PRPSAP1, PRPSAP2, PRR11, PRR12, PRR13, PRR14,
PRR14L, PRR15, PRR16, PRR18, PRR19, PRR29, PRR3, PRR35, PRR5, PRR5-ARHGAP8, PRR7, PRRC1, PRRC2A, PRRC2B, PRRC2C, PRRG1, PRRG2, PRRG4, PRRT1, PRRT2, PRRT3, PRRX1, PRSS12, PRSS16, PRSS21,
PRSS23, PRSS27, PRSS30P, PRSS35, PRSS36, PRSS37, PRSS41, PRSS42P, PRSS48, PRSS50, PRSS58, PRSS8, PRTFDC1, PRTG, PRUNE1, PRUNE2, PRX, PRXL2A, PRXL2B, PRXL2C, PSAP, PSAT1, PSCA, PSD, PSD3,
PSD4, PSEN1, PSEN2, PSENEN, PSG1, PSG4, PSIP1, PSKH1, PSKH2, PSMA1, PSMA2, PSMA3, PSMA3-AS1, PSMA4, PSMA5, PSMA6, PSMA7, PSMB1, PSMB10, PSMB2, PSMB3, PSMB4, PSMB5, PSMB6, PSMB7,
PSMB8, PSMB9, PSMC1, PSMC2, PSMC3, PSMC3IP, PSMC4, PSMC5, PSMC6, PSMD1, PSMD10, PSMD11, PSMD12, PSMD13, PSMD14, PSMD2, PSMD3, PSMD4, PSMD5, PSMD6, PSMD7, PSMD8, PSMD9, PSME1, PSME2,
PSME3, PSME3IP1, PSME4, PSMG1, PSMG2, PSMG3, PSMG4, PSORS1C2, PSPC1, PSPH, PSPN, PSRC1, PSTK, PSTPIP2, PTAFR, PTAR1, PTBP1, PTBP2, PTBP3, PTCD1, PTCD2, PTCD3, PTCH1, PTDSS1, PTDSS2,
PTEN, PTER, PTGDR2, PTGDS, PTGER1, PTGER3, PTGER4, PTGES, PTGES2, PTGES3, PTGFRN, PTGIR, PTGR1, PTGR2, PTGS1, PTGS2, PTH1R, PTH2, PTH2R, PTHLH, PTK2, PTK2B, PTK6, PTK7, PTMA,
PTMS, PTOV1, PTP4A1, PTP4A2, PTP4A3, PTPA, PTPDC1, PTPMT1, PTPN1, PTPN11, PTPN12, PTPN13, PTPN14, PTPN18, PTPN2, PTPN21, PTPN22, PTPN23, PTPN4, PTPN6, PTPN7, PTPN9, PTPRA, PTPRCAP, PTPRE,
PTPRF, PTPRG, PTPRH, PTPRJ, PTPRM, PTPRN, PTPRN2, PTPRS, PTPRT, PTPRU, PTPRVP, PTPRZ1, PTRH1, PTRH2, PTRHD1, PTS, PTTG1, PTTG1IP, PTX3, PUDP, PUF60, PUM1, PUM2, PUM3, PURA,
PURB, PURG, PUS1, PUS10, PUS3, PUS7, PUS7L, PUSL1, PVALB, PVR, PVRIG, PVT1, PWP1, PWP2, PWWP2A, PWWP2B, PXDC1, PXK, PXMP2, PXMP4, PXN, PXT1, PXYLP1, PYCARD, PYCR1,
PYCR2, PYCR3, PYDC1, PYGB, PYGL, PYGM, PYGO2, PYHIN1, PYROXD1, PYROXD2, PYURF, QARS, QDPR, QKI, QNG1, QPCTL, QPRT, QRFP, QRICH1, QRSL1, QSER1, QSOX1, QSOX2, QTMAN, QTRT1,
QTRT2, R3HCC1, R3HCC1L, R3HDM1, R3HDM2, RAB10, RAB11A, RAB11B, RAB11FIP1, RAB11FIP2, RAB11FIP3, RAB11FIP4, RAB11FIP5, RAB12, RAB13, RAB14, RAB17, RAB18, RAB19, RAB1A, RAB1B, RAB20, RAB21, RAB22A, RAB23,
RAB24, RAB25, RAB26, RAB27A, RAB27B, RAB28, RAB29, RAB2A, RAB2B, RAB30, RAB31, RAB32, RAB33A, RAB33B, RAB34, RAB35, RAB36, RAB38, RAB39A, RAB39B, RAB3A, RAB3D, RAB3GAP1, RAB3GAP2, RAB3IL1,
RAB3IP, RAB40B, RAB40C, RAB42, RAB43, RAB44, RAB4A, RAB4B, RAB4B-EGLN2, RAB5A, RAB5B, RAB5C, RAB5IF, RAB6A, RAB6B, RAB7A, RAB8A, RAB8B, RAB9A, RABAC1, RABEP1, RABEP2, RABEPK, RABGAP1, RABGAP1L,
RABGEF1, RABGGTA, RABGGTB, RABIF, RABL2A, RABL2B, RABL3, RABL6, RAC1, RAC2, RAC3, RACGAP1, RAD1, RAD17, RAD18, RAD21, RAD21-AS1, RAD21L1, RAD23A, RAD23B, RAD50, RAD51, RAD51AP1, RAD51AP2, RAD51B,
RAD51C, RAD51D, RAD51L3-RFFL, RAD52, RAD54B, RAD54L, RAD54L2, RAD9A, RAD9B, RADIL, RADX, RAE1, RAET1K, RAF1, RAI1, RAI14, RALA, RALB, RALBP1, RALGAPA1, RALGAPA2, RALGAPB, RALGDS, RALGPS1, RALGPS2,
RALY, RAMAC, RAMP1, RAMP2, RAN, RANBP1, RANBP10, RANBP2, RANBP3, RANBP3L, RANBP6, RANBP9, RANGAP1, RANGRF, RAP1A, RAP1B, RAP1GAP, RAP1GAP2, RAP1GDS1, RAP2A, RAP2B, RAP2C, RAPGEF1, RAPGEF3, RAPGEF5,
RAPGEF6, RAPGEFL1, RAPH1, RARA, RARB, RARG, RARRES2, RARS1, RARS2, RASA1, RASA2, RASA3, RASA4, RASA4CP, RASAL1, RASAL2, RASAL3, RASD1, RASD2, RASGEF1A, RASGEF1B, RASGEF1C, RASGRF2, RASGRP1, RASGRP2,
RASGRP3, RASGRP4, RASIP1, RASL10A, RASL10B, RASL11A, RASL11B, RASSF1, RASSF2, RASSF3, RASSF4, RASSF5, RASSF6, RASSF7, RASSF8, RAVER1, RAVER2, RB1, RB1CC1, RBAK, RBAK-RBAKDN, RBBP4, RBBP5, RBBP6, RBBP7,
RBBP8, RBIS, REDIC1, RELCH, RESF1, RETREG1, RETREG2, RETREG3, REX1BD, REXO6P, RFLNB, RHEX, RIDA, RIGI, RIMOC1, RIOX1, RIOX2, RIPOR1, RIPOR2, RIPOR3, RLIG1, RMC1, RMP64, RNF32-DT, RPP38-DT,
RTL10, RTL6, RTL8A, RTL8B, RTL8C, RTRAF, RUBCN, RUBCNL, RUMY1, RUMY2, RUMY4, RUSF1, S1PR3, SACK1A, SACK1C, SACK1D, SACK1F, SACK1G, SACK1H, SAMTOR, SANBR, SAXO4, SELENOH, SELENOI, SGF29,
SHFL, SHLD1, SHLD2, SHTN1, SINHCAF, SIRAL1, SIRAL2, SLC33A2, SLC49A3, SLC49A4, SLC60A1, SLC60A2, SLC61A1, SLC66A1, SLC66A2, SLC66A3, SLC67A2, SLC71A1, SLC71A2, SLC71A3P, SLC75A1, SLC9A3-OT1, SLEAR, SLF1, SLF2,
SLIRP-OT1, SLX9, SMIM26, SMIM29, SMIM45, SNHG28, SNHG29, SNHG32, SNU13, SPACA9, SPACDR, SPATA31G1, SPATA46, SPEN-AS1, SPINDOC, SPMIP3, SPMIP4, SPOUT1, SPRING1, STEEP1, STMP1, STN1, STPG3, STUM, SVBP,
TAFA3, TAMALIN, TASL, TASOR, TASOR2, TEDC1, TEDC2, TEKTIP1, TENT2, TENT4A, TENT4B, TENT5A, TENT5B, TENT5C, TEPSIN, TESMIN, THAP12, TIMCC, TIMM29, TLCD3A, TLCD3B, TLE5, TLNRD1, TMEM131L, TMEM132E-DT,
TMEM250, TMEM266, TMEM267, TMEM268, TMEM272, TMEM273, TMEM277P, TMEM94, TMT1A, TMT1B, TNFRSF10A-DT, TOGARAM1, TOP6BL, TRAPPC14, TRIR, TRMO, TSLIG2, TSLIG3A, TSLIG3B, TSLIG3C, TSPOAP1, TWNK, UQCC4, UQCC6, USF3,
UTP25, UTP4, VCF1, VCF2, VIRMA, VMA22, VPS26C, VPS35L, VPS50, VSIR, VXN, WASHC2A, WASHC2C, WASHC3, WASHC4, WASHC5, WDCP, WDR97, WHRN, XTBD1, YJU2, YJU2B, YWHAH-AS1, ZBED11, ZBED8L,
ZFTA, ZFTRAF1, ZNF22-AS1, ZNF473CR, ZNF875, ZNG1A, ZNG1B, ZNG1C, ZNG1E, ZNG1F, ZSWIM9

Gene set: BHLHE40
basic helix-loop-helix family, member e40. This gene encodes a basic helix-loop-helix protein expressed in various tissues. The encoded protein can interact with ARNTL or compete for E-box binding sites in the promoter of PER1 and repress CLOCK/ARNTL's transactivation of PER1. This gene is believed to be involved in the control of circadian rhythm and cell differentiation. [provided by RefSeq, Feb 2014] (NCBI Entrez Gene Database, 8553)
Link: http://www.ncbi.nlm.nih.gov/gene/8553
